# RNA polymerase I CORE element sequence-specific DNA binding

Organism: Homo sapiens
Source: miEAA, miRPathDB GO Molecular function mature

microRNAs (4):
- hsa-let-7b-5p
- hsa-miR-328-3p
- hsa-miR-342-5p
- hsa-miR-671-5p
